Gene list: PMC7591516-41467 2020 18955 MOESM6 ESM.xlsx-DEGs down-ENSEMBLE ID
Species: Homo sapiens
Database: Enrichr library Rummagene signatures
Study: PMC7591516
Set type: gene sets mined from supplementary tables of open-access papers
Resource: https://rummagene.com/

Labelled down (217):
AARD, ABCA9, ACAN, ACE, ACOT12, ACOX2, ACTC1, ACTRT3, ADAM33, ADAMTS8, ADAMTSL2, ADAMTSL4, ADORA1, ADRA2A, ALDH1A3, ALX1, AP3B2, APOE, ARHGAP6, ARHGEF4, ASS1, BPI, BST1, CA4, CD27,
CD36, CD80, CDH1, CDHR3, CDKN1A, CFD, CH25H, CHRDL1, CILP, CLDN11, CLEC14A, CMYA5, COL14A1, COL25A1, COL9A3, CPM, CPXM1, CPXM2, CPZ, CRIP1, CROCC2, CYTL1, DAW1, DEPTOR, DLX2,
DMGDH, DSP, DUSP6, EBF2, EDN1, ELN, ENPP2, EPHA7, FAM107A, FAM162B, FBLN5, FGF16, FGF18, FGL2, FJX1, FMOD, FRRS1L, GNA14, GPER1, GPM6B, GSC, H1-5, H2BC18, HAAO, HAND2,
HAS3, HLA-DOA, HLA-DQA1, HLA-DQA2, HMOX1, HOXC8, HOXD9, HP, HPR, HSD17B14, HTR6, HYAL1, IGF2, IGF2BP1, IGFBP5, IL11RA, IL13RA2, INMT, IRAG1, IRAK3, ISLR, ITGA7, ITGA9, KAZALD1, KCNC4,
KCND2, KCNK15, KCNS2, KCTD19, KLHL33, KRT7, LAMA2, LBH, LBP, LIPG, LRRC2, LRRC32, LRRC4, LRRN3, LRRN4CL, LY6K, LYVE1, MAB21L1, MALL, MASP1, MGST1, MISP, MMP11, MOXD1, MPV17L,
MRAP, MRAP2, MRGPRF, NCALD, NES, NGF, NKX2-6, NKX6-1, NLGN1, NLGN3, NPAS2, NPTX1, NPY2R, NTSR1, OLFM2, OLFML1, OSBPL1A, OSTN, PAPPA, PCSK9, PDE1A, PDE1C, PDE3B, PEG10, PENK,
PF4, PF4V1, PHGDH, PI16, PLAC9, PLAT, PLCD4, PLEKHS1, PLPP3, PMCH, PMCHL1, PMCHL2, PSAT1, PTGIR, PTGS1, PYGM, QPRT, RAB44, RAMP1, RAP1GAP, RBP4, RECK, RGMA, RIPK3, RIPK4,
RIPOR2, RSPO2, SCARA5, SCRG1, SCUBE2, SFRP1, SFRP2, SGCA, SHANK2, SHCBP1L, SLC13A3, SLC1A2, SLIT3, SNED1, SOX11, SOX8, SPTBN4, STC2, STMN2, SUSD1, SYNM, TC2N, THBD, THEMIS, TM4SF4,
TMEM233, TMEM47, TNS1, TNXA, TNXB, TRABD2B, TRH, TVP23A, UBL4B, ULBP1, ULBP2, ULBP3, WNT2, XPNPEP2, XYLT1, ZFHX2, ZNF423
